MEOX2 (mesenchyme homeobox 2)
Homo sapiens, ChEA3 tissue library, upper GI

Content: genes co-expressed with the factor in samples of this tissue

Co-expressed genes (300):
TMEM88, REM1, PKMP3, NPPC, UBTFL8, HMGN1P20, RPL39P36, ITM2A, RP11-522B15.1, STARD6, UBA52P7, OIT3, FABP4, RP11-697E2.6, ELMO1, RP11-713H12.2, SPDYE21, RAMP2, AC016549.1, TGS1, CD83, MTND2P5, TIMP1, RP11-144C15.2, FXYD1,
DNAJB1, DUXA, DPT, EMC6, RRM2P2, TRABD2B, MYL6P1, RP11-507M3.1, RPS26P2, GIMAP7, GJE1, RP5-864K19.6, RP11-467J12.2, EMCN, COX4I2, MT1L, PXDNL, PI16, CTSK, OR51E1, C1orf54, VEPH1, RP11-115A14.1, TMEM221, CCL14,
HIGD1B, MEIS2, RPL23P2, TSC22D1, CXCL12, THY1, MGAT4D, FAM110B, IFITM2, VKORC1, GALNT13, RP11-724O16.1, RP11-696L21.2, CCL11, MTND3P25, RP11-1396O13.13, CD34, RPS6P7, VAMP5, RP11-242D8.3, RP11-77I22.4, RAMP3, COX6CP6, JAM2, PLPP3,
RPL12P47, AVPR2, LOC102724594, TGFB3, CTD-2315A10.1, GRIN2C, NCALD, LY96, ENPP3, WASH2P, SLC26A7, MTND2P21, TXNP6, ADAMTS7, RP11-520P18.1, EEF1A1P41, ESAM, RP11-490D19.8, RPS26P35, MXRA5, BRI3BPP1, ADM5, RP1-52D1.1, MEF2C, PLK5,
RP11-101P17.14, RERG, OLFML3, TMEM273, CTC-339O9.2, TVP23BP1, RP11-234P3.4, LUZP2, FAM171B, C1QTNF3, ROBO4, PKD1L1, TCF21, CTC-463N11.1, TNMD, AC004057.1, RP1-313L4.4, CHST5, OGN, CEP85L, PARN, LUM, RP4-593A12.1, PPIAP25, RP4-570O12.2,
KRTCAP2, MCU, AL138706.1, UBQLNL, COX7A1, AC004754.3, TERT, CYCSP35, THBS2, CD52, IFI6, GMFG, COX7A2P2, RBM17P3, RP11-407P18.1, EGFL6, AC114814.2, TMEM176B, TRAV39, FANCD2P2, UBTFL9, ABBA01000934.1, CD47, OR6C66P, SPARC,
OR1J1, AC005740.4, TNFRSF6B, BOLA3P1, SH3GL1P1, DPRXP1, PKIG, NENF, CAVIN3, SEC63P1, PALMD, RP11-557C9.1, RGS12, NRBF2P4, ISCA2, EBF1, NPRL2, RTL3, LSM3, ZNF302, RP11-756G12.1, LAPTM4A, RP11-399N22.3, ATP5PDP2, ERICH6,
CLEC2D, MYADML, TRAPPC1, DPY19L2P1, SNX24, LATS2, IGFBP7, ZNF300P1, CCDC43, SGCE, RP11-29O6.2, S100A4, BGN, RP4-800G7.1, CD1C, PRH1, DCUN1D3, NRK, RNGTTP1, RP4-569D19.5, CYP51A1P3, CTSLP6, RP11-382J24.2, RPL12P16, PSMB5,
PPIAP1, LINC02572, HIGD1AP11, AC018512.1, SMIM10L1, RP11-486A14.1, OSM, CLEC14A, CNNM2, ASPN, ACTC1, FILIP1, RP11-331N16.1, TGIF2LX, MCHR2, CETP, PHYHIPL, CTA-21C21.1, AC009474.2, S100Z, PRSS37, FILIP1L, RP11-40H19.1, ADAM20P1, CLVS1,
VN1R46P, MTCO1P51, SMIM30, WDR83OS, RUNX1T1, RXRG, TMLHE, OR6C5P, MFAP5, RPS5P3, SLC6A2, APLNR, EIF2S2P2, PDE7B, PXK, OLFML2B, SUB1P3, MYO9A, IL32, PPM1K, AC007016.3, AC107081.1, LHFPL6, THBS4, RP4-635A23.4,
IL17A, DNAJB5P1, MEST, PTPRE, HSPE1P1, OR7E16P, MGST2, RPL23AP78, LGALS1, PHPT1, MC5R, CIMAP1D, TRIM48, MTND6P9, RPS20P22, ASB14, KCTD19, NAT2, PPP1R14A, ZNF530, TIMM50, ACTL11P, ZPBP2, RP4-742C19.12, DUXAP4,
MICOS13, NOS2P2, AP000593.6, TMEM220, RP11-113I24.1, ENTHD1, LSM10, NDUFB7, RCBTB2, DDX3P2, RP11-318G8.1, SEMA3A, PSG2, MTND6P10, ECRG4, AP3S2, RP11-182J1.14, BTBD9, TRGV6, AC090505.5, AC093166.2, CLRN3, RFESD, RPL12P23, HMGB3P14
